epithelial cell proliferation
Danio rerio, Gene Ontology annotations

The multiplication or reproduction of epithelial cells, resulting in the expansion of a cell population. Epithelial cells make up the epithelium, the covering of internal and external surfaces of the body, including the lining of vessels and other small cavities. It consists of cells joined by small amounts of cementing substances.

Identifier: GO:0050673
Parent terms: is a cell population proliferation
Child terms with annotated genes: endothelial cell proliferation (17); type B pancreatic cell proliferation (1); hepatocyte proliferation (5); lens epithelial cell proliferation (1); melanocyte proliferation (3)
Aspect: biological process
Evidence codes: IMP mutant phenotype; ISS sequence or structural similarity

Genes annotated directly (2):
- hdac1 (histone deacetylase 1): acts upstream of or within, IMP PMID:21301206
- zgc:162255 (zgc:162255): involved in, ISS

Further genes annotated to more specific terms (27):
- angptl3 (angiopoietin like 3)
- slc30a1b (solute carrier family 30 member 1b)
- vegfaa (vascular endothelial growth factor Aa)
- ptena (phosphatase and tensin homolog A)
- amotl2a (angiomotin like 2a)
- nrarpa (NOTCH regulated ankyrin repeat protein a)
- lmo2 (LIM domain only 2 (rhombotin-like 1))
- itgb8 (integrin subunit beta 8)
- zfyve9a (zinc finger, FYVE domain containing 9a)
- slc30a1a (solute carrier family 30 member 1a)
- dlg1a (discs large MAGUK scaffold protein 1a)
- tek (TEK tyrosine kinase, endothelial)
- nrarpb (NOTCH regulated ankyrin repeat protein b)
- dlg1b (discs large MAGUK scaffold protein 1b)
- si:ch211-40k21.9 (si:ch211-40k21.9)
- ahctf1 (AT-hook containing transcription factor 1)
- zgc:158320 (zgc:158320)
- ezrb (ezrin b)
- zgc:113364 (zgc:113364)
- alms1 (ALMS1 centrosome and basal body associated protein)
- abcb6a (ATP binding cassette subfamily B member 6 (LAN blood group) a)
- arhgef7b (Rho guanine nucleotide exchange factor 7b)
- nr2f1a (nuclear receptor subfamily 2, group F, member 1a)
- wnt2 (wingless-type MMTV integration site family member 2)
- loxl2a (lysyl oxidase like 2a)
- si:ch73-382f3.1 (si:ch73-382f3.1)
- loxl2b (lysyl oxidase like 2b)
